Gene class: Spermatogenesis
Species: Homo sapiens
Database: Human Protein Atlas

Genes (286):
TAF7L, METTL3, YTHDF2, SLC9A8, CCDC136, TMEM119, CREM, RIMBP3B, HSPA2, CALR3, GALNTL5, C14orf39, SPATA16, CCDC42, EPC1, TSPY9, CCDC146, CATSPER4, TMPRSS12, DZIP1, RNF151, TDRD12, SPEF2, CATSPERZ, DAZAP1,
ADAD1, CIBAR1, TSSK1B, MYBL1, SPATA31D4, IFT20, SUN5, CIMAP1A, FOXJ2, PMCH, GORASP2, ZGLP1, CCDC87, GTSF1, ZNF541, CYLC2, ODF2, IFT81, MYCBPAP, BNC1, SPAG8, TEX15, SETX, SPATA31A3, CHD5,
SLC25A31, TSNAX, USP42, PIWIL1, MEIG1, SPAG4, SPOCD1, ADGB, RBM46, SPATA20, SEPTIN6, ZSCAN2, DAZ3, H1-6, RNF17, NKAPL, RHBDD1, REC114, MROH2B, IZUMO3, MORC1, IFT25, SLC9C1, ALKBH5, TDRD6,
DDX25, PFN4, SPATA19, DAZ4, CBY3, ACSBG2, ZMYND15, SPACDR, TDRD5, SPMIP7, ZSCAN21, NPHP1, ZC3H14, SPAG17, GMCL1, FAM209A, CCDC159, SEPTIN7, CDYL, CYLC1, PIWIL4, PLD6, RACGAP1, SLC26A8, CATSPERG,
SPATA24, BTBD18, CFAP69, PDILT, ARID4A, CFAP157, IFT27, CCER1, MEA1, SOHLH1, GGNBP2, ARMC12, STRBP, SPATA31E1, CCIN, DRC9, SPATA31D3, RNF114, SHCBP1L, SPATA31A6, TSPY4, CEP131, NLRP14, PDCL2, GK2,
MGAT4D, CCDC63, KLHL10, CADM1, SPATA31C1, YTHDC2, STK11, NSUN2, TXNRD3, CATSPER3, RPL10L, SPATA46, SPATA31A7, MAEL, TSSK2, SEPTIN12, CATSPER2, PARP11, SPEM1, SPATA25, DAZ2, NANOS3, HSF5, SPMAP2, WIPF3,
TSPY2, HERC4, CIB1, CFAP53, C3orf62, RAI14, TSPY3, ODF4, FAM209B, SLCO4C1, NR2C2, ACTL7A, ARMC3, NPAP1, ZCWPW1, TPPP2, TPGS1, TSSK6, TOPAZ1, LARP7, CCDC38, SPATA9, UTP14C, PRM2, TDRD7,
SPATA31A1, OSBP2, LRGUK, ARRDC5, M1AP, PRM1, TXNDC2, ASF1B, TSNAXIP1, BRDT, ARMC2, PSMA8, PIWIL2, SPMIP6, CFAP91, CFAP54, TBATA, FXR1, JAM3, SOHLH2, STK33, CDK16, YY1, PUM1, TAF4B,
CATSPERD, ADAD2, FOXJ3, TXNDC8, AFG2A, SPATA31D1, CCNYL1, SYNE1, LRRC46, ASZ1, TESMIN, ADCYAP1R1, MORN2, GMCL2, TDRD9, TSPY8, KDM3A, AGFG1, ZFP41, DAZL, TDRD1, AXDND1, PSME4, METTL14, TRIP13,
TNP2, SPATA31C2, SLC2A14, VIPAS39, TDRKH, KCTD19, FKBP6, DLEC1, NME5, DDX4, SPATA31A5, TCFL5, SEPTIN4, RIMBP3C, DNMT3L, SIAH1, BAG6, TSPY10, BOLL, MKRN2, TSSK3, NME8, PIWIL3, SFMBT1, MAK,
SLC22A16, SSH2, HOOK1, NANOS2, RFX2, DRC7, HORMAD1, TSSK4, ANKRD49, DPY19L2, LGR4, GGN, TBC1D21, RIMBP3, PRM3, TNP1, STRA8, SPATA6, ADAM18, TSPY1, KLC3, H1-7, TEX19, FOXA3, CATSPERB,
ODF1, SEPTIN2, HADH, SUN1, CATSPER1, PAX5, TCP11, IHO1, DAZ1, LRRC8A, TTC21A
